# receptors-n-methyl-d-aspartate

Organism: Homo sapiens
Source: Harmonizome dataset Phosphosite Textmining Biological Term Annotations
Set type: biological term
Association: protein-biological term associations by occurrence of biological term in abstracts of publications describing phosphosite on protein
Measurement: association by text-mining

Genes (184):
ABL1, AICDA, AKT1, AQP4, AR, ASIC1, ATP1A1, ATXN1, AURKA, BATF, BAX, BDKRB2, BTK, CACNA1D, CACNG2, CAD, CALM1, CAMK2A, CAMK4, CASK, CASR, CDK5, CDK9, CDKN1A, CEBPA,
COIL, CPEB1, CREB1, CREBBP, CRYAB, CTNNB1, DAPK1, DAZAP1, DGKD, DLG1, DLG4, DLGAP1, DPYSL2, EEF2, EIF2AK2, EIF2S1, EIF4B, EIF4E, EPHA4, EPHB2, ESRRA, ESRRG, ETV1, EZR, F3,
FLT3, FMR1, FYN, FZR1, GABBR1, GABBR2, GABRG2, GGA3, GH1, GLRA3, GRIA1, GRIA2, GRIA3, GRIK2, GRIN1, GRIN2A, GRIN2B, GRIN2C, GRIP1, GRM1, GRM5, GSK3A, GSK3B, H3-3A, H3-3B,
H3C1, HEXIM1, HIF1A, HSPB8, HTT, ILK, IRF3, IRF7, KALRN, KCNA4, KCNB1, KCNC4, KCND2, KCNJ1, KCNJ11, KCNJ6, KCNK10, KCNK2, KCNMA1, KLC1, L1CAM, LRP4, MAP2K1, MAP2K2, MAPK1,
MAPK14, MAPK3, MAPKAPK2, MAPT, MARCKS, MDM2, MECOM, MKNK1, MKNK2, MPZ, MSN, MTOR, MYL9, MYLK, MYOCD, NCF1, NDUFA1, NEFL, NMNAT1, NOS1, NOS3, NSMF, NTRK1, NTRK2, PARP1,
PDE4D, PDHA1, PDPK1, PIK3R1, PIP4K2A, PIP5K1B, PIP5K1C, PLD1, PLEK, PLK1, PPARA, PPP1CA, PPP1R1B, PRDX1, PRKCA, PRKCB, PRKD1, PRL, PSEN2, PSMC5, PTEN, PTK2, PTK2B, PTPN5, PTPN7,
PXN, RB1, REL, RIGI, RPS6KA5, RPS6KB1, RYR2, SCN2A, SLC12A4, SLC12A5, SLC4A4, SLC6A3, SLC6A4, SNCA, SRC, SRR, SSB, STAT3, STMN2, SYNGAP1, TEK, TH, TP53, TPD52, TRPC6,
TRPM6, TRPV1, UBE2A, UBTF, VCP, VDR, WNK4, XPA, XRCC4
